clathrin-dependent endocytosis
Dictyostelium discoideum, Gene Ontology annotations

An endocytosis process that begins when material is taken up into clathrin-coated pits, which then pinch off to form clathrin-coated endocytic vesicles.

Identifier: GO:0072583
Synonyms: clathrin coated pit-dependent endocytosis; clathrin-mediated endocytosis; CME
Parent terms: is a receptor-mediated endocytosis
Child terms with annotated genes: clathrin coat disassembly (1)
Aspect: biological process
Evidence codes: IBA biological aspect of ancestor; IEA electronic annotation; IEP expression pattern; IMP mutant phenotype

Genes annotated directly (9):
- DDB_G0274805 (SH3 domain-containing protein): acts upstream of or within, IEP PMID:21401524
- apm2 (clathrin-adaptor medium chain AP-2): involved in, IBA
- DDB_G0276447 (BAR domain-containing protein): involved in, IBA
- ap2a1-1 (adaptor-related protein complex 2, alpha subunit): involved in, IEA; IBA
- ap2s1 (adaptor-related protein complex 2, sigma 1 subunit): involved in, IEA
- ap2a1-2 (adaptor-related protein complex 2, alpha subunit): involved in, IEA; IBA
- clc (clathrin light chain): involved in, IBA
- chcA (clathrin heavy chain): acts upstream of or within, IMP PMID:22992464
- clmA (ANTH domain-containing protein): involved in, IEA; IBA
